Disease: Charcot-Marie-Tooth disease type 1A
Species: Mus musculus
Database: Alliance of Genome Resources disease annotations
Description: A Charcot-Marie-Tooth disease type 1 that has material basis in duplication of, or mutation in, the gene encoding peripheral myelin protein-22 (PMP22).
Identifier: DOID:0110148
Synonyms: Charcot-Marie-Tooth disease, autosomal dominant, with focally folded myelin sheaths, type 1A; Charcot-Marie-Tooth disease, demyelinating, type 1A; Charcot-Marie-Tooth disease, type 1A, with focally folded myelin sheaths; Charcot Marie Tooth disease, type IA; Charcot Marie Tooth neuropathy, type 1A; CMT1A
Parent terms: is a Charcot-Marie-Tooth disease type 1; is a autosomal dominant disease
Evidence codes: IEA electronic annotation; TAS traceable author statement

Associated genes (1):
- Pmp22 (peripheral myelin protein 22): implicated, TAS (Pmp22<Tr-2J>); TAS (Pmp22<Tr-J>) PMID:15363066; TAS (Pmp22<Tr-J>) PMID:1303281; 4 more | implicated via orthology, IEA based on PMP22 (Hsa)
